Organism: Candida albicans SC5314
Source: Gene Ontology annotations
Aspect: molecular function
Evidence codes: IBA biological aspect of ancestor; IEA electronic annotation

Genes annotated directly (2):
- ACB1 (long-chain fatty acid transporter): enables, IEA
- CAALFM_C302120WA (uncharacterized protein): enables, IEA; IBA

GO term: fatty-acyl-CoA binding
Binding to a fatty-acyl-CoA, any derivative of coenzyme A in which the sulfhydryl group is in thiolester linkage with a fatty acyl group.
Identifier: GO:0000062
Synonyms: fatty-acyl-coenzyme A binding
Parent terms: is a acyl-CoA binding; is a fatty acid derivative binding
Child terms with annotated genes: long-chain fatty acyl-CoA binding (1)
